G05933EN
Homo sapiens, Harmonizome dataset GlyGen Glycosylated Proteins

Link: https://glygen.org/glycan/G05933EN
Set type: glycan
Association: protein-ligand (chemical) associations curated from protein association studies
Measurement: association by literature curation

Genes (8):
- ENTPD2 (ectonucleoside triphosphate diphosphohydrolase 2)
- FMOD (fibromodulin)
- PTK7 (protein tyrosine kinase 7 (inactive))
- LAMP1 (lysosome associated membrane protein 1)
- BGN (biglycan)
- SEMG2 (semenogelin 2)
- ALCAM (activated leukocyte cell adhesion molecule)
- AZGP1 (alpha-2-glycoprotein 1, zinc-binding)
